Organism: Macaca mulatta
Source: Gene Ontology annotations
Aspect: biological process
Evidence codes: IEA electronic annotation

Genes annotated directly (1):
- DLL1 (delta like canonical Notch ligand 1): involved in, IEA

GO term: cerebellar molecular layer formation
The process that gives rise to the cerebellar molecular layer. This process pertains to the initial formation of a structure from unspecified parts. The molecular layer is the outermost layer of the cerebellar cortex. It contains the parallel fibers of the granule cells, interneurons such as stellate and basket cells, and the dendrites of the underlying Purkinje cells.
Identifier: GO:0021688
Parent terms: is a anatomical structure formation involved in morphogenesis; part of cerebellar molecular layer morphogenesis; part of cerebellar cortex formation
